PMC10311505__F3
Homo sapiens, Harmonizome dataset PFOCR Pathway Figure Associations 2024

YAP at the progression of inflammation (Pathway Figure Optical Character Recognition, )

Study: PMC10311505
Link: https://pfocr.wikipathways.org/figures/PMC10311505__F3.html
Set type: pathway
Association: protein-pathway associations extracted from figures in published literature
Measurement: association by literature curation

Genes (9):
- CGAS (cyclic GMP-AMP synthase)
- RIGI (RNA sensor RIG-I)
- IRF3 (interferon regulatory factor 3)
- TRAF6 (TNF receptor associated factor 6)
- TRAF3 (TNF receptor associated factor 3)
- MAVS (mitochondrial antiviral signaling protein)
- MST1 (macrophage stimulating 1)
- TBK1 (TANK binding kinase 1)
- IRAK1 (interleukin 1 receptor associated kinase 1)
